Organism: Mus musculus
Source: Gene Ontology annotations
Aspect: cellular component
Evidence codes: IEA electronic annotation; ISO sequence orthology; NAS non-traceable author statement

Genes annotated directly (9):
- Lama1 (laminin, alpha 1): part of, NAS PMID:3109910
- Lama2 (laminin, alpha 2): part of, NAS PMID:3109910
- Lamb1 (laminin B1): part of, NAS PMID:3109910
- Lamb2 (laminin, beta 2): part of, NAS PMID:3109910
- Lamc1 (laminin, gamma 1): part of, NAS PMID:3109910
- Nid1 (nidogen 1): part of, NAS PMID:3109910
- Plau (plasminogen activator, urokinase): part of, IEA; ISO
- Plaur (plasminogen activator, urokinase receptor): part of, IEA; ISO
- Vtn (vitronectin): part of, IEA; ISO

Further genes annotated to more specific terms (9):
- Col17a1 (collagen, type XVII, alpha 1)
- Emilin3 (elastin microfibril interfacer 3)
- Emilin1 (elastin microfibril interfacer 1)
- Tnr (tenascin R)
- Tnc (tenascin C)
- Mmrn2 (multimerin 2)
- Mmrn1 (multimerin 1)
- Emilin2 (elastin microfibril interfacer 2)
- Tnn (tenascin N)

GO term: protein complex involved in cell-matrix adhesion
Any protein complex that is capable of carrying out some part of the process of cell-matrix adhesion.
Identifier: GO:0098637
Parent terms: is a protein complex involved in cell adhesion
Child terms with annotated genes: collagen type XVII trimer (1); tenascin complex (3); EMILIN complex (3); multimerin complex (2)
